Organism: Dictyostelium discoideum
Source: Gene Ontology annotations
Aspect: biological process
Evidence codes: IBA biological aspect of ancestor; ISS sequence or structural similarity

Genes annotated directly (1):
- DDB_G0283473 (hypothetical protein): involved in, ISS; IBA

GO term: trehalose catabolic process
The chemical reactions and pathways resulting in the breakdown of trehalose, a disaccharide that consists of two molecules of glucose and is isomeric with sucrose.
Identifier: GO:0005993
Synonyms: mycose catabolic process; mycose catabolism; mykose catabolic process; mykose catabolism; trehalose breakdown; trehalose catabolism
Parent terms: is a trehalose metabolic process; is a disaccharide catabolic process
